myosin filament
Homo sapiens, Harmonizome dataset GO Cellular Component Annotations 2015

A protein complex containing myosin heavy chains, plus associated light chains and other proteins, in which the myosin heavy chains are arranged into a filament. (Gene Ontology, GO_0032982)

Link: http://amigo.geneontology.org/amigo/term/GO:0032982
Set type: cellular component

Genes (21):
- MYBPC2 (myosin binding protein C2)
- MYH3 (myosin heavy chain 3)
- MYH13 (myosin heavy chain 13)
- MYH14 (myosin heavy chain 14)
- MYH2 (myosin heavy chain 2)
- MYH9 (myosin heavy chain 9)
- MYH15 (myosin heavy chain 15)
- MYH8 (myosin heavy chain 8)
- MYH11 (myosin heavy chain 11)
- MYH7B (myosin heavy chain 7B)
- MYH10 (myosin heavy chain 10)
- MYBPC1 (myosin binding protein C1)
- MYBPC3 (myosin binding protein C3)
- TRIM32 (tripartite motif containing 32)
- MYOM1 (myomesin 1)
- MYH1 (myosin heavy chain 1)
- MYBPH (myosin binding protein H)
- MYH7 (myosin heavy chain 7)
- MYH6 (myosin heavy chain 6)
- MYH4 (myosin heavy chain 4)
- MYOM2 (myomesin 2)
